PREDNICARBATE
Homo sapiens, Probes & Drugs

Targets (7):
- AMPC: biochemical pActivity 4.1
- AR (androgen receptor): biochemical pActivity 6.15
- ESRRA (estrogen related receptor alpha): modulator
- ESRRB (estrogen related receptor beta): modulator
- ESRRG (estrogen related receptor gamma): modulator
- NR3C1 (nuclear receptor subfamily 3 group C member 1): agonist; biochemical pActivity 7.77; drug target
- PGR (progesterone receptor): biochemical pActivity 5.89
